Leucine Stimulation on Insulin Signaling
Rattus norvegicus, SMPDB, Enrichment Map gene sets

Identifier: SMP0000682
Note: members projected from human orthologs

Genes (13):
Akt1 Eif4e Eif4ebp1 Ins2 Insr Irs1 Irs2 Mtor Pik3cg Pik3r6 Slc7a5 Tsc1 Tsc2
